transporter activator activity
Canis lupus familiaris, Gene Ontology annotations

Binds to and increases the activity of a transporter.

Identifier: GO:0141109
Parent terms: is a molecular function activator activity; is a transporter regulator activity
Child terms with annotated genes: channel activator activity (10)
Aspect: molecular function
Evidence codes: IEA electronic annotation

Genes annotated directly (2):
- ACE2 (angiotensin converting enzyme 2): enables, IEA
- ATP1B1 (ATPase Na+/K+ transporting subunit beta 1): enables, IEA

Further genes annotated to more specific terms (10):
- ACTN2 (actinin alpha 2)
- ARFGAP2 (ADP ribosylation factor GTPase activating protein 2)
- CACHD1 (cache domain containing 1)
- LRRC26 (leucine rich repeat containing 26)
- LRRC38 (leucine rich repeat containing 38)
- LRRC52 (leucine rich repeat containing 52)
- LRRC55 (leucine rich repeat containing 55)
- NHERF1 (NHERF family PDZ scaffold protein 1)
- NRROS (negative regulator of reactive oxygen species)
- SMDT1 (single-pass membrane protein with aspartate rich tail 1)
